# Stem cell, Prostate

Organism: Mus musculus
Source: CellMarker 2.0
Tissue: Prostate
Condition: normal

Marker genes (3):
- Ly6a (lymphocyte antigen 6 family member A): experiment (PMID 32355025)
- Tacstd2 (tumor-associated calcium signal transducer 2): experiment (PMID 32355025)
- Psca (prostate stem cell antigen): experiment (PMID 32355025)

Cell Ontology: CL:0000034
Papers: Regenerative potential of prostate luminal cells revealed by single-cell analysis. Science (New York, N.Y.) 2020 (PMID 32355025)
